GO term: elongator holoenzyme complex
Species: Schizosaccharomyces pombe
Database: Gene Ontology annotations
Description: A heterohexameric protein complex composed two discrete heterotrimeric subcomplexes that is involved in modification of wobble nucleosides in tRNA.
Identifier: GO:0033588
Parent terms: is a intracellular protein-containing complex; is a catalytic complex
Aspect: cellular component
Evidence codes: IBA biological aspect of ancestor; IEA electronic annotation; ISO sequence orthology; NAS non-traceable author statement

Genes annotated directly (6):
- elp1 (elongator subunit Iki3): part of, NAS PMID:22768388; IEA; IBA
- elp5 (elongator complex subunit Elp5): part of, NAS PMID:22768388; IEA; IBA
- elp2 (elongator complex subunit Elp2): part of, NAS PMID:22768388; IEA; IBA
- elp4 (elongator complex subunit Elp4): part of, NAS PMID:22768388; IEA; ISO; IBA
- elp3 (elongator complex histone acetyltransferase subunit Elp3): part of, NAS PMID:22768388; IBA
- elp6 (elongator complex subunit Elp6): part of, NAS PMID:22768388; IEA; IBA
